Set: PMC2805009__F1
Species: Homo sapiens
Database: Harmonizome dataset PFOCR Pathway Figure Associations 2024
Description: Cross-talk between TCR and TGFB signaling networks (Pathway Figure Optical Character Recognition, )
Study: PMC2805009
Link: https://pfocr.wikipathways.org/figures/PMC2805009__F1.html
Set type: pathway
Association: protein-pathway associations extracted from figures in published literature
Measurement: association by literature curation

Genes (10):
CD28 CD4 FOS FOXP3 IL2RA JUN SMAD2 SMAD3 SMAD4 SMAD7
